negative regulation of satellite cell differentiation
Canis lupus familiaris, Gene Ontology annotations

Any process that stops, prevents or reduces the frequency, rate or extent of satellite cell differentiation.

Identifier: GO:1902725
Synonyms: down regulation of satellite cell differentiation; down-regulation of satellite cell differentiation; downregulation of satellite cell differentiation
Parent terms: is a negative regulation of skeletal muscle cell differentiation
Regulates: negatively regulates skeletal muscle satellite cell differentiation
Aspect: biological process
Evidence codes: IEA electronic annotation; ISS sequence or structural similarity

Genes annotated directly (3):
- EPHB1 (EPH receptor B1): involved in, IEA
- MSTN (myostatin): involved in, ISS
- SIX4 (SIX homeobox 4): involved in, IEA
